Organism: Homo sapiens
Source: DSigDB
Evidence: ChEMBL activity

Targets (6):
- ALDH1A1 (aldehyde dehydrogenase 1 family member A1): Potency 501.2 nM; Potency 446.7 nM
- EHMT2 (euchromatic histone lysine methyltransferase 2): Potency 44.7 nM
- HPGD (15-hydroxyprostaglandin dehydrogenase): Potency 794.3 nM; Potency 1412.5 nM
- KDM4E (lysine demethylase 4E): Potency 3548.1 nM
- MPHOSPH8 (M-phase phosphoprotein 8): Potency 3548.1 nM
- POLB (DNA polymerase beta): Potency 6309.6 nM

Compound: EPHEDRINE SULFATE
